Organism: Homo sapiens
Source: Enrichr library Rummagene signatures
Set type: gene sets mined from supplementary tables of open-access papers
Resource: https://rummagene.com/

Labelled up (11):
- ZFP36L2 (ZFP36 like 2 zinc finger CCCH-type)
- SLIT3 (slit guidance ligand 3)
- PHF1 (PHD finger protein 1)
- PFN1 (profilin 1)
- TIMM13 (translocase of inner mitochondrial membrane 13)
- RPS6KA5 (ribosomal protein S6 kinase A5)
- PHB2 (prohibitin 2)
- TCEAL1 (transcription elongation factor A like 1)
- SYT11 (synaptotagmin 11)
- ZNF385A (zinc finger protein 385A)
- LDB2 (LIM domain binding 2)

Gene list: PMC6547541-13059 2019 1713 MOESM2 ESM.xlsx-Betw UP-Unnamed 42
Study: PMC6547541
